Organism: Mus musculus
Source: Gene Ontology annotations
Aspect: molecular function
Evidence codes: ISO sequence orthology

Genes annotated directly (1):
- Arrb2 (arrestin, beta 2): enables, ISO

GO term: type 2A serotonin receptor binding
Binding to a type 2A serotonin receptor.
Identifier: GO:0031826
Synonyms: 5-hydroxytryptamine 2A receptor binding
Parent terms: is a G protein-coupled serotonin receptor binding
